Transcription factor: CG10543 (uncharacterized protein)
Species: Drosophila melanogaster
Database: TransmiR v3, ChIP-seq

Level 1: binding at a predicted promoter (95):
dme-bantam, dme-mir-1001, dme-mir-1003, dme-mir-1005, dme-mir-1006, dme-mir-1009, dme-mir-1010, dme-mir-1012, dme-mir-1013, dme-mir-12, dme-mir-14, dme-mir-184, dme-mir-190, dme-mir-2281, dme-mir-2282, dme-mir-2283, dme-mir-2489, dme-mir-2492, dme-mir-2493, dme-mir-2500, dme-mir-252, dme-mir-275, dme-mir-276a, dme-mir-277, dme-mir-278,
dme-mir-279, dme-mir-281-1, dme-mir-281-2, dme-mir-282, dme-mir-283, dme-mir-2a-1, dme-mir-2a-2, dme-mir-2b-1, dme-mir-2b-2, dme-mir-304, dme-mir-305, dme-mir-306, dme-mir-307a, dme-mir-308, dme-mir-317, dme-mir-318, dme-mir-33, dme-mir-34, dme-mir-3642, dme-mir-3643, dme-mir-3644, dme-mir-375, dme-mir-4912, dme-mir-4913, dme-mir-4914,
dme-mir-4940, dme-mir-4943, dme-mir-4944, dme-mir-4946, dme-mir-4949, dme-mir-4951, dme-mir-4953, dme-mir-4955, dme-mir-4956, dme-mir-4958, dme-mir-4962, dme-mir-4964, dme-mir-4965, dme-mir-4967, dme-mir-4968, dme-mir-4969, dme-mir-4972, dme-mir-4974, dme-mir-4975, dme-mir-4978, dme-mir-4980, dme-mir-4984, dme-mir-4985, dme-mir-79, dme-mir-8,
dme-mir-92a, dme-mir-92b, dme-mir-9371, dme-mir-9373, dme-mir-9374, dme-mir-9377, dme-mir-9379, dme-mir-9380, dme-mir-9382, dme-mir-9384, dme-mir-9388, dme-mir-967, dme-mir-970, dme-mir-986, dme-mir-994, dme-mir-996, dme-mir-999, dme-mir-9b, dme-mir-9c, dme-mir-iab-4
